potassium ion homeostasis (GO:0055075)
Rattus norvegicus, miEAA, GO Annotations indirect mature

microRNAs (1):
- rno-miR-92a-3p
